# CG10209 (uncharacterized protein)

Organism: Drosophila melanogaster
Source: GTRD 18.06
Method: at least one ChIP-seq meta-cluster of the factor in the promoter, -1000 to +100 bp from the transcription start site

Bound genes (42):
- lncRNA:CR34335 (long non-coding RNA:CR34335)
- l(1)G0320 (lethal (1) G0320)
- CG2930 (uncharacterized protein)
- IntS6 (Integrator 6)
- Apoltp (Apolipoprotein lipid transfer particle)
- CG4586 (uncharacterized protein)
- CG9992 (uncharacterized protein)
- RpS10b (Ribosomal protein S10b)
- Drip (drip)
- CG1607 (uncharacterized protein)
- Acsf2 (Acyl-CoA synthetase family member 2)
- Tsp5D (Tetraspanin 5D)
- CG14968 (uncharacterized protein)
- Src64B (Src oncogene at 64B)
- CG5541 (uncharacterized protein)
- mir-9378 (mir-9378 stem loop)
- lncRNA:CR31840 (long non-coding RNA:CR31840)
- yin (yin)
- Ptp36E (Protein tyrosine phosphatase 36E)
- Mgstl (Microsomal glutathione S-transferase-like)
- Rdh1 (Retinol dehydrogenase 1)
- Pgk (Phosphoglycerate kinase)
- Ugalt (UDP-galactose transporter)
- Sarm (Sterile alpha and Armadillo motif)
- CG32115 (uncharacterized protein)
- org-1 (optomotor-blind-related-gene-1)
- pigs (pickled eggs)
- CG12643 (uncharacterized protein)
- CG4829 (uncharacterized protein)
- CG31431 (uncharacterized protein)
- ph-d (polyhomeotic distal)
- Setd3 (SET domain containing 3)
- Kah (Kahuli)
- CG31174 (uncharacterized protein)
- ph-p (polyhomeotic proximal)
- RpS28b (Ribosomal protein S28b)
- cpo (couch potato)
- lncRNA:CR42794 (long non-coding RNA:CR42794)
- eIF2Bbeta (eukaryotic translation initiation factor 2B subunit beta)
- Rtel1 (Regulator of telomere elongation helicase 1)
- pico (pico)
- dnc (dunce)
